# congenital myasthenic syndrome 4C

Organism: Drosophila melanogaster
Source: Alliance of Genome Resources disease annotations
Evidence codes: IEA electronic annotation

A congenital myasthenic syndrome characterized by autosomal recessive inheritance of postsynaptic neuromuscular junction defects, early-onset muscle weakness, and low amplitude of the miniature endplate potential and current that has material basis in homozygous or compound heterozygous mutation in the CHRNE gene on chromosome 17p13.

Associated genes (6):
- nAChRalpha2 (nicotinic Acetylcholine Receptor alpha2): implicated via orthology, IEA based on Chrne (Mmu)
- nAChRalpha3 (nicotinic Acetylcholine Receptor alpha3): implicated via orthology, IEA based on Chrne (Mmu)
- nAChRalpha1 (nicotinic Acetylcholine Receptor alpha1): implicated via orthology, IEA based on Chrne (Mmu)
- nAChRbeta2 (nicotinic Acetylcholine Receptor beta2): implicated via orthology, IEA based on Chrne (Mmu)
- nAChRalpha4 (nicotinic Acetylcholine Receptor alpha4): implicated via orthology, IEA based on Chrne (Mmu)
- nAChRbeta1 (nicotinic Acetylcholine Receptor beta1): implicated via orthology, IEA based on CHRNE (Hsa), Chrne (Mmu)

Identifier: DOID:0110679
Synonyms: CMS1D; CMS4C; CMS Id; congenital myasthenic syndrome 4C, associated with acetylcholine receptor deficiency; congenital myasthenic syndrome associated with acetylcholine receptor deficiency; congenital myasthenic syndrome type Id
Parent terms: is a autosomal recessive disease; is a congenital myasthenic syndrome 4
